Organism: Homo sapiens
Source: Harmonizome dataset HPO Gene-Disease Associations
Set type: phenotype
Association: gene-phenotype associations by mapping disease genes to disease phenotypes
Measurement: association by data aggregation

Genes (422):
FGFR3, FAM111A, BPNT2, ABCD3, NFKBIA, CHST14, TRAF6, CUL7, LRP4, ALX4, CYP26B1, PDHX, KRAS, SCARF2, ALDH18A1, PRKAR1A, FREM1, MID1, GNPTAB, PNPLA6, C12orf57, SRD5A3, PIGA, DLX3, COL18A1,
WDR19, WASHC5, DOCK6, GPX4, DMP1, UBE3B, FANCF, ATRIP, RNASEH2B, CEP152, FAT4, EBP, PEX13, AIP, DIS3L2, IFT80, MAN1B1, ROR2, METTL23, SETD5, NELFA, FANCM, NEU1, DYNC2H1, GATA4,
ITCH, LIG4, SMC1A, GNPTG, STUB1, ZFPM2, ATP7A, FLNB, PEX12, FREM2, CHRNA7, KCNAB2, RAB3GAP1, ZIC2, MAP2K2, IRX5, RUNX2, JAG1, WNT5A, GNE, MOCS1, PIK3R2, SNX10, AKT1, SRCAP,
CDC6, COMT, EFTUD2, FBXL4, MSX2, FANCG, BRWD3, FANCC, PSAT1, LETM1, BRAF, CRBN, EDARADD, YWHAE, BUB1B, D2HGDH, GPC6, SKIC3, IL11RA, RAD51C, RAB3GAP2, ADSL, C2CD3, CCDC8, MPST,
NSUN2, TSC2, MED12, GATA1, DYNC1H1, BMS1, PIGV, CCDC22, RAF1, ORC6, MYCN, CYFIP1, ANTXR1, FRAS1, GDF1, TGFBR1, TMEM70, TRPV4, BRCA2, PEX1, HIRA, RNF216, UFD1, BUB1, CTNS,
LBR, DLL3, TGFBR2, RAB23, TREX1, BMP4, DPYS, SDHC, MOGS, PTPN11, NDN, GABRD, CYP2R1, FMR1, PTDSS1, BLM, OBSL1, PTEN, TMCO1, FERMT1, NEK1, RAI1, VDR, TRIP11, SDHD,
PEX14, PLA2G6, RNU4ATAC, CNTN1, ANKRD11, FUCA1, DYM, UBE3A, GRIP1, RECQL4, PREPL, PTH1R, RNASEH2A, COL11A2, CPAP, PDE4D, FANCD2, TBX1, EHMT1, MASP1, SNAP29, FGFR2, ORC4, KCNJ1, HGSNAT,
ARHGAP31, MGAT2, LFNG, MECP2, CYP27B1, PEX6, KIF11, FH, HBA2, HDAC6, CLCN7, FNBP4, MAN2B1, HBA1, GK, PEX11B, MOCS2, ERF, FLII, H19, ATIC, COL10A1, SIX6, AMACR, ARX,
KIT, CTSK, NSD2, FTO, RAD21, UPF3B, NSD1, ATP6V0A2, SLX4, FIG4, HCFC1, PIK3R1, OCA2, CHRNG, MEGF8, PTHLH, TFAP2A, GATA5, FANCB, COL1A1, DYNC2I2, GNS, INPPL1, NBAS, SHOX,
RAB39B, COL1A2, COLEC11, NIPBL, GATA6, NOTCH2, FANCL, TBC1D7, PTCH1, RPS19, MAP2K1, NKX2-5, IFIH1, PITX2, SATB2, ADAR, SLC12A6, NFIX, WNT7A, DDX59, EOGT, TWIST1, DPM1, PRDM16, PEX5,
FGFR1, GLI3, PIGL, OPHN1, TFAP2B, WDR35, ERCC4, PIGO, CNTN4, DHCR24, ARSB, CITED2, PEX7, KLLN, TBX2, GCDH, TBX4, GLB1, ARID1B, IFT140, ALX1, SDHB, PCNT, KAT6B, TBCE,
SNAI2, CHL1, FOXC1, PYCR1, LIFR, POU1F1, NALCN, ZBTB20, ACTB, ALPL, IKBKG, SLC34A3, KPTN, NPR2, RPS6KA3, HDAC8, SLC35D1, POLR1D, ATP10A, PEX3, TCF12, BRIP1, TGFB1, TCOF1, NDE1,
DDR2, CREBBP, TBX6, BUB3, TBC1D20, UBA1, PALB2, FBN1, CEP57, TRPS1, RAB18, SMC3, AMER1, FLNA, AGA, TRIM37, MMP2, OFD1, ADAMTS10, SOX2, COL11A1, RBBP8, ESCO2, MESP2, SIM1,
ORC1, RNASEH2C, PTCH2, GP1BB, SHANK3, EDA2R, MMP14, HERC2, DSE, GJA5, EFNB1, KIF22, CCBE1, KIF7, SEC23A, CDKL5, PIK3CA, PDHA1, IFT122, ADK, ARVCF, SLC2A10, SLC26A2, PEX2, HSD17B4,
IDS, TECPR2, ACOX1, PEX10, LRP5, PHEX, RBPJ, FANCA, HOXD13, MBD5, B3GLCT, TNFSF11, MBTPS2, FANCE, GRIA3, NOTCH1, FBN2, HRAS, SLC3A1, CAMKMT, FAM20C, HSPG2, LEMD3, CRPPA, SKI,
POR, HES7, TMEM216, PEX19, PEX26, PAFAH1B1, PHGDH, SETBP1, SNRPN, B3GAT3, ATRX, IDUA, HDAC4, DYNC2I1, ATR, EDA, EDAR, TCIRG1, RBM8A, ASXL1, ACTG1, CD96, ZSWIM6, PPM1B, PQBP1,
PIGT, RMRP, POLR1C, TSC1, UBR1, IFT43, ZDHHC9, SAMHD1, SOST, CDT1, FANCI, CDKN1C, MVK, RB1, SMOC1, COL2A1, HMGA2, PEX16, SUFU, STAT3, KCNQ1OT1, OCRL

Set: abnormality of calvarial morphology
The presence of an abnormal shape of the calvaria (skullcap), that is, of that part of the skull that is made up of the superior portions of the frontal bone, occipital bone, and parietal bones and covers the cranial cavity that contains the brain. (Human Phenotype Ontology, HP_0002648)
Link: http://compbio.charite.de/hpoweb/showterm?id=HP:0002648
